GO term: response to lipid
Species: Bos taurus
Database: Gene Ontology annotations
Description: Any process that results in a change in state or activity of a cell or an organism (in terms of movement, secretion, enzyme production, gene expression, etc.) as a result of a lipid stimulus.
Identifier: GO:0033993
Parent terms: is a response to chemical
Child terms with annotated genes: response to lipid hydroperoxide (2); response to estradiol (30); response to lipopolysaccharide (110); response to retinoic acid (32); response to vitamin D (8); response to testosterone (3); response to triglyceride (1); response to prostaglandin (11); response to sterol (14); response to steroid hormone (77); response to fatty acid (15); cellular response to lipid (270); response to bile acid (5); response to dehydroepiandrosterone (5); response to forskolin (6); response to phorbol 13-acetate 12-myristate (3)
Aspect: biological process
Further genes annotated only to more specific terms: 342
Evidence codes: IEA electronic annotation; ISS sequence or structural similarity

Genes annotated directly (1):
- CD36 (CD36 molecule (CD36 blood group)): involved in, ISS

Genes annotated directly: involved in, IEA (7):
NKX3-1, VPS4B, PTGFR, PTGER4, ABCG1, ESR2, TGFBR2
